Curated Gene Ontology annotations of one organism
Evidence codes: ISS sequence or structural similarity

cytochrome-c oxidase activity (molecular function, GO:0004129)
- COII (Cytochrome c oxidase subunit 2): enables, ISS

mitochondrial inner membrane (cellular component, GO:0005743)
- COII: located in, ISS

Organism: Lasius sp. HL-1992
